Organism: Mus musculus
Source: MSigDB 2026.2.Mm, Mammalian Phenotype Ontology

Members (19):
Npc1 Chst8 Fshr Adra1b Ptgfr Sirt1 Vip Ghr Nkx2-1 Tnf Rspo1 Lhb Lhcgr Lhx3 Bmi1 Csf1r Gal Gsx1 H3f4

Gene set: MP_ABNORMAL_SEX_GLAND_SECRETION
anomaly in the production and/or release of hormones from a cell or a gland of the reproductive system
Exact source: MP:0002779
